THOC3
Homo sapiens, Harmonizome dataset Pathway Commons Protein-Protein Interactions

THO complex 3. This gene encodes a component of the nuclear THO transcription elongation complex, which is part of the larger transcription export (TREX) complex that couples messenger RNA processing and export. In humans, the transcription export complex is recruited to the 5'-end of messenger RNAs in a splicing- and cap-dependent manner. Studies of a related complex in mouse suggest that the metazoan transcription export complex is involved in cell differentiation and development. A pseudogene of this gene has been defined on chromosome 5. [provided by RefSeq, May 2013] (NCBI Entrez Gene Database, 84321)

Link: http://www.ncbi.nlm.nih.gov/gene/84321
Set type: interacting protein
Association: protein-protein associations from low-throughput or high-throughput protein-protein interaction data
Measurement: association by data aggregation

Genes (26):
ALYREF, BRCA1, DDX39A, DDX39B, HDGF, HNF4A, MLKL, NCBP1, NRF1, NUDCD2, SUMO2, THOC1, THOC2, THOC5, THOC6, THOC7, TK1, TTC1, TXNDC5, UBC, UTRN, VIM, YOD1, ZC3H15, ZCRB1,
ZKSCAN5
